megaloblastic anemia-immunodeficiency due to folate transporter 1 deficiency
Homo sapiens, GenCC gene-disease validity submissions

Identifier: MONDO:0971066

Genes (1):
- SLC19A1 (solute carrier family 19 member 1): supportive (autosomal recessive, Orphanet) PMID:32276275
